# MYB67 (AT3G12720) (part 5 of 5)

Organism: Arabidopsis thaliana
Source: AGRIS AtRegNet

DAP-seq targets, PMID 27203113, continued:
MIND, HAP13, AT5G56367, IDD5, AT2G46535, AT5G28892, AT2G16890, DAZ2, MYB24, ABCB12, AT2G47020, APD4, MYB36, AT2G25530, AT1G14518, GulLO6, PAM68, CASP2, AT4G28140, SCAB1, AT1G04320, AT2G31985, AT3G25099, AT1G29320, AT4G04420,
AT5G46150, AT5G66670, AT5G18540, AT1G53100, RHL41, NUDX13, CDC20.2, AT1G67720, BSK5, AT3G55140, AT5G62720, AT4G31196, AAP4, HAI1, CPR5, DREB2C, AT4G10603, LBD24, AT4G12520, AT1G31080, AT3G57400, AT1G08985, AT4G21213, OCT2, AT5G18650,
AT1G73600, PDS3, WPP2, OFP4, AT4G31190, AT4G39756, KICP-02, AT4G03115, AT4G37250, GSTF11, AT5G04420, AFP3, TAS3, AT1G42745, AT4G09920, WRKY13, AT4G39955, LCR86, AS2, AT5G58000, PHYB, AT1G48120, NIP6;1, AGL33, AT1G71060,
AT1G19690, emb2444, CYP83B1, EXO70G2, AT5G25550, COL1, DGAT3, CENP-C, CYP71B27, AT5G17160, AT5G38610, AT3G55590, CLH1, AT4G19510, SRD2, UPB1, AT3G49340, AT4G12290, AT5G63940, RTV1, IMS1, ZW2, AT2G32750, AT4G01870, ATCHX1,
HDA15, AT4G16660, AT2G18310, NEK5, XYP2, LPD1, AT1G09880, ALB4, LUP1, AT3G05000, GRX4, PLP8, MTHFR1, AT3G17830, AT4G32460, VGD1, AT1G26850, AT1G22330, AT5G08570, AT2G27500, TPPI, AT4G39320, FBA7, WRKY47, AT5G05100,
AT5G23460, AT3G09540, CNGC3, AT3G62097, AT5G25625, AT5G03500, AT5G66675, AT5G19750, AT1G70900, AT1G26730, AT1G49260, AT3G53220, AT3G12410, AT1G02305, AT5G62030, AT5G14030, RR19, CGR3, OFP14, GPAT4, AT4G28670, AT3G10200, AT2G21840, AT1G30350, AT1G65550,
BXL3, AT2G20250, SWEET4, AT5G40190, AT3G47021, AT2G17150, RAC10, AT1G65560, AT4G15165, AT1G61610, AT2G31005, CDG1, CYP79A2, AT2G42170, VHA-A2, RPB5E, AT3G31970, AT3G14475, TFL2, PIP1;5, EXO70A1, AT5G65590, AT3G21791, AT1G34250, AT4G08360,
AT2G21760, LAF3, AT1G16860, AT3G19508, AT1G17940, AT1G49420, scpl26, AT2G37800, CHX6B, AT3G30705, CHX6A, CYP715A1, WRKY54, AT1G52630, CAX2, AT5G48575, AT2G03770, CYP78A10, AT1G08035, RABA6a, AT3G52330, ESP, AT3G06630, AT3G01560, AT2G28710,
IQD25, AT5G01570, AT2G31440, AT2G42490, AT3G15536, AT1G65365, GPX3, AT1G45020, AOX1B, AT3G20890, AT1G30080, ENODL21, AT5G60760, AT1G73655, AT1G62085, PUB17, AT5G18360, AT1G20030, AT5G58100, AT4G39720, CPL2, AT1G61685, AT2G17525, DET1, AT4G16150,
AT2G01330, WRKY49, AT3G19120, AT1G48990, AT4G37860, AT1G52085, AT4G29700, AT5G04840, AT3G14600, ABF2, AT5G22930, AT1G22080, AT2G18270, SEC6, AT1G58225, AT1G33170, AT2G28460, ABI1, RABC2A, XERO1, XYL1, AT3G63070, AT1G30150, WNK9, AT1G56420,
RFO1, CYP706A5, AT1G78730, AT1G75560, AT1G17744, GLR2.1, EER5, AT3G44220, AT1G14230, AT1G23810, SWAP70, PAA2, AT4G26390, AT3G19200, AT1G34660, SNRK2.5, AT3G01300, AT1G48230, AT3G59310, AT1G28000, FUT12, BMY3, AT2G47050, PIF4, AT5G56590,
AT1G73810, mSFC1, CNGC4, SDS, AT1G29680, AT5G43020, HS1, AT5G55855, UBP18, AT1G65570, CSN6A, AT3G43040, AT3G28460, AT1G52750, AT5G59050, D6PK, AT5G23130, SR1, PHOS34, AT3G56600, AT5G61830, AT4G19980, AT3G48940, NRT2.3, AT2G05980,
NCED5, AT2G04760, TTG2, RLP6, AT1G71695, ECT1, AT2G37585, AT2G05530, SBP1, RLP14, AT3G12012, PHS1, IDL2, FUG1, AT3G53400, AT3G43940, AT5G39450, AT4G30170, IKU1, AT1G31670, CLPP4, AT2G41450, PIF7, AT2G18530, AT5G10920,
AT5G55350, RTFL15, AT3G32047, MYB27, PUM11, AT2G41550, AT1G60010, AT3G56130, AT1G38149, SDG37, AT2G05640, ATG8E, AT3G25680, AT3G50180, GA20OX3, AT5G50170, STOP1, AT1G16290, AT1G15560, AT2G10602, DFO, AT1G33910, MOM, LCR28, WIH1,
AT4G11985, BGLU22, TOPP7, AT1G12790, AT1G55700, AT4G31620, VLN1, AT3G12585, AT1G80290, AT1G32520, AT4G07408, NAC2, RTE1, RTFL14, AT3G44755, AT4G23215, AT4G18570, AT4G09790, AT1G24657, MIR168a, AT1G13480, AT5G56830, AT3G08600, CER2, PYL7,
GLR2.8, AT3G54570, OS9, AT1G25530, AT1G49200, AT1G14480, ECI1, ABC1, AT1G18871, GR-RBP3, AT3G60320, AT1G78230, WOX12, AT5G63350, AT4G20350, AT2G46550, AT2G40440, AT3G19550, PRORP1, PPX2, RHC2A, GAUT14, AT4G19420, DHAR1, AT4G34220,
NACA5, HB17, AT5G65250, AT1G29560, AT4G17840, FBA8, AT2G23540, AT4G01390, AT4G04180, AT5G11010, AT5G38344, ATIM, AT5G28545, RTFL4, AT3G43090, AT5G13090, RR20, RWA3, AT3G44326, AT5G08450, RBP31, CYP708A1, AT5G25102, AT1G24265, PPI1,
AT3G59330, AT5G54990, NUDT4, BRL3, AT1G06149, AT1G62550, GA20OX4, AT3G11100, AT5G62350, AT5G07571, AT3G13350, AT5G44570, 2-Cys Prx B, CALS1, ERF110, IDD1, AT5G35680, AT2G20870, ENODL12, TIL1, AT3G19480, AT2G16580, LUL4, DAR2, PHT4;3,
AT5G11580, AT4G04601, RBL2, VHA-A3, ALDH2B7, ZCF61, AT1G58025, AT2G13851, USP, ACA7, AT5G08270, AT1G03670, AT3G10430, AT3G44820, RS31, AT3G62280, AT1G66060, PDC2, PUB29, EXO70H6, AT1G73930, AT2G06296, AT5G05450, AT4G16680, LINC4,
AT2G03958, RCI2A, AT4G00232, HL, AT4G26340, AT5G28050, GLL22, RAN4, AT1G01250, AT4G04390, AT4G12240, RSH3, SNF4, AGO7, GLX1, ftsh7, EXPA8, HAM2, APS2, AT3G32445, PAP14, ProT3, AT1G61475, AT5G59662, SLK2,
AT3G28600, CYP76C2, GLR2.7, AT2G27060, CTC1, FTSH12, AT2G05960, AT1G58230, MS3, AT5G06660, LCB2, ARA-2, AT2G14255, AT2G40815, AT1G12244, AT2G35920, AT4G27790, AT2G12760, AT5G08440, MIR167b, AT5G12190, AT2G40620, AT4G30970, AT3G56830, AT1G06270,
AT5G60700, MIF2, AT3G23740, AT1G29350, HKT1, AT5G62440, AT3G01380, AT3G33055, AT4G03723, AT3G55060, AT1G15600, FUS5, AT3G42622, AT3G05320, IQD22, AT1G47405, AT3G49601, AT5G28890, AT4G08550, AT1G56423, AT4G04730, AT4G22790, AT2G07687, AT3G18670, GID1C,
AT4G08351, AT4G02030, AT4G29050, CYP86A7, YUC10, XBAT33, ARF12, AT5G05830, AT1G52710, AT1G22350, CYP710A4, AT1G02952, AT5G48560, AT5G01715, ERD6, AT4G16141, AT4G33730, SAH7, PYRD, AT1G26660, ASML2, AT5G05230, AT3G05510, DMP1, AT2G31600,
VPS54, AT3G48370, ACBP1, MUG2, SRF5, AT3G52955, CWINV5, AT2G07280, AT5G62865, NIT1, RAD23A, AT1G52415, AT1G60020, AT3G11405, AT2G24140, MAPR4, RHA1, AT5G18661, AT3G49162, SIB1, AT3G43586, ABCB5, APK2A, AT5G66790, AT2G36724,
AT4G09644, AT3G42083, AT3G52561, SEC15B, AT1G02228, AT3G55080, AT3G63095, AT4G29000, IRX12, QUA3, AAE17, AT5G17270, CXE16, NF-YC3, PDF1.2c, AT4G33760, MES10, AT2G23985, AT5G38400, AT4G22020, AT1G78995, AT1G08125, APRR8, MPK11, AT1G32580,
PLL1, AT5G13940, AT1G54820, D-CDES, AT4G11745, AT5G54790, AT3G16840, PAPS1, AT1G68930, AT1G23460, ALY1, NF-YC13, NAD-ME2, MIOX4, AVA-P2, AT1G31935, AT3G28040, PAS1, AT4G20730, AT5G28520, AT1G26650, AT3G43670, AT4G30760, AT5G60940, WCRKC1,
EMB2799, AT5G62820, AT5G19510, AT1G68845, KCS13, AT4G24265, RSZ22a, AT1G30600, AT2G47320, LCR5, AT3G04840, CH1, ZIM, AT4G10440, VRN1, MEB2, AT5G65960, AT2G03935, SHOC1, AT1G05061, AT3G05070, MPK1, AT1G52120, AT5G56100, AT5G27845,
INDH, AT2G23060, AT3G61410, AT3G28900, AT2G26730, LSD1, ETC1, AT1G48560, GUS3, AT5G02230, AT3G11210, AT5G45290, AT1G21695, GTE7, HD1, PGK, AT5G37030, RTFL17, EHB1, AT1G26800, FPA, AT1G18810, KCS9, AT3G26440, SYP72,
AT1G47370, AT1G10590, AT5G50760, AT5G23170, AT2G07530, AT4G26225, AT1G12411, AT1G36650, BLH2, TRO, SVL3, AT1G17340, AT5G01210, AT3G44270, BAS, AT1G77640, MYB5, AT1G55210, AT3G16060, FBA4, AT3G46270, NBS1, AT3G51950, SCRL27, TCP12,
AT2G34930, ALDH5F1, ARFA1F, PUM17, AT1G67700, FRO2, AT5G27160, WIP5, MEE26, AT1G23710, GATA3, AT5G23370, AT1G31400, AT1G35900, AT3G29305, AGO4, AT1G58390, OPS, AT1G12000, AT3G05858, AT4G08250, GAUT4, AT2G42660, AT1G70505, AT1G74460,
AT5G57370, AT1G51300, AT5G67640, AT1G21340, AT3G30711, FTSZ1-1, AT1G33330, ATAUX2-11, PP2-A7, AT5G38220, SINAT2, ROP1, ANAC026, AT1G37012, AT5G37740, NAT12, AT1G61890, AT3G29150, AT5G15990, AT3G60960, ACLA-2, LST8-2, CPL1, AT1G64190, AT4G16380,
AT2G06220, AT3G17900, DEG10, AT1G07795, BGLU40, AT5G18740, ABCB21, FATB, AT4G39580, AT3G57100, AT3G22800, AT2G36485, AT5G38650, AT1G16220, CCD7, XPO1B, CMPG1, AT1G14460, DCL4, AT3G32980, AT1G30240, AT3G23320, AT1G56310, AT1G13630, MYB87,
TCP4, AT5G28919, AT1G14560, AT3G12370, AT1G78260, QRT1, AT4G17940, ASA1, SD1-29, VIP1, AT4G19060, AT3G45680, ABCB17, ATCSLB05, AT3G10470, AAT, AT4G17950, AT1G75340, LPPgamma, AT3G30740, AT5G44925, AT3G43750, AT4G25635, BGAL3, AT5G08110,
CUC2, AT1G10310, AT4G16360, alpha-ADR, AT5G03285, AT5G02021, AT4G04925, AT5G14500, AT1G21990, AGP7, AT1G58040, ATSDI1, PGM, ALG10, FAP1, AT3G10440, AT5G39790, AT1G06000, AT3G42179, PHL1, AT3G48180, AT1G23250, AT3G18570, PSD1, AT4G17100,
AT5G41800, AT5G51795, AT2G29810, AT4G10820, ER-ANT1, MYB23, EXPA19, AT2G40004, AT2G11670, AT2G05610, MYB85, AT1G35181, AT5G19960, AT4G32800, AGO9, OLEO4, PPDK, AT1G49390, PDX2, AT5G01365, PARP2, SSI2, AT3G13226, MFP2, U1-70K,
AT1G58070, RGP5, AT5G22890, ABCG13, AG, AT5G61240, HSFA1E, AT3G56320, AT2G31790, HIRA, AT3G12450, VAP27-1, GH9B11, AT1G19190, LCD, RSL1, CML11, AT1G53110, LEC1, AT1G31310, CW9, AT1G21260, AT5G60050, AT1G31300, AT1G07650,
AT1G80360, PIP1;4, GRF7, AT2G01480, SVL5, AT4G11500, AT1G42718, BRH1, AT5G40070, AT5G66500, AT5G05190, AT3G55960, GA2OX4, AT3G24130, AT2G31810, AT3G30570, HXK3, AT2G48020, CPK5, AT3G16210, Cand7, AT5G66535, AT1G34220, MAPKKK7, AXS1,
CHR11, BIM3, AT1G68670, AT1G76240, AT5G56310, AT5G06550, AT2G10537, AT1G70130, ARP4A, AT4G13611, SK41, AT3G09060, LTP6, NRPB6A, MYA2, NAC069, AT5G11990, AT1G80400, AT4G00590, ZAT, AT4G38080, AT2G41820, SRO3, PELPK1, AT2G01175,
DMR6, AT1G29070, YLS7, AST56, AT4G35110, AT5G15480, EXO70G1, RHM1, AT3G48675, MYB63, AT1G10640, AT1G47640, AT4G11950, AT4G27340, AT5G06120, AT5G63290, NFXL1, AT1G26530, AT3G20870, AT1G70470, BOU, ZIP3, NADP-ME2, AT5G61570, AT5G20390,
AT5G28150, AT1G67270, AT3G11590, AT1G43140, DER2.1, AT5G39850, AT3G57680, TOC75-I, AT3G46110, MIR166f, AT1G23970, AT1G58235, AT1G11150, SLK1, COX19-2, AT5G38340, AT4G01790, EMB3127, AT5G19485, AT1G69190, JAZ11, AGL83, SSR16, AT5G41940, AT3G49551,
DBR1, AT3G11390, TBL41, AT2G07490, AT2G46940, AT2G43670, NIP2, SAUR68, AT1G64910, RALFL7, PAP85, AT5G31845, scpl20, GA2OX6, AT2G28370, AT3G27283, TCX2, iqd21, AT2G33320, FASS, AT4G12270, AT5G42567, AT2G37478, AT2G19730, AT2G36510,
AT4G11405, AT1G15900, AT4G37710, PHT4;1, AT3G03130, AT3G05270, AT5G57040, AT4G33905, MYB101, AT5G04120, AT5G01020, FAD5, AT5G28824, XW6, AT5G49870, AT5G28160, AT1G46840, LETM1, AT2G46690, STM, AT3G20220, AT1G68860, G3Pp1, AT4G01270, AT1G27190,
AMT1;3, AT3G52230, AT2G22960, AT1G04800, AT3G14710, AT4G29560, SPPL2, AT1G28240, AT1G30940, TIM44-2, AT5G49140, AT2G17830, AT5G02830, AHP2, AT5G19473, AT5G64640, AT4G26290, AT2G22420, AT1G76020, GLYR2, AT1G05577, AT3G20240, BG3, AT3G11780, AT2G43210,
IPT9, NS2, AT3G18120, AT4G23885, AT3G62336, ACS7, KCS5, EMB2654, AT3G45950, AT1G28447, CYP82C4, NCED4, DECOY, PRP1, GATA12, ABCG1, AT1G06500, AT1G50400, AT4G39840, ABO6, RMA3, XIH, AT4G33540, AT1G55546, FBS1,
IQD27, AT3G14172, AT5G64540, PYR1, AT5G05960, GSL05, AT3G26700, ATG8F, AT3G18360, LBD29, AT4G18000, AT5G40470, VP2, IAA15, AT5G21110, AT5G48710, PLAT1, GHR1, AT3G51470, AT3G29820, AT1G74510, AT1G15410, AT3G30410, AT4G32272, UNE18,
AT3G03030, AT1G14810, SWEET10, AT2G18600, tny, PDF2, AT5G36160, CYP96A4, IPT3, CYP702A3, AT2G07711, STE14A, AT2G35460, KTF1, FANCM, AT3G18720, TPP2, RKL1, AT3G03580, AT3G45710, FER3, AT3G43955, XIP1, SESA2, ERF38,
NAC080, EML4, SPA1, PGSIP8, AT5G24810, TRP1, AT1G44970, AT3G24460, GGR, LCR43, AT1G23910, AT1G30016, AT3G50505, AT3G57620, ROPGEF10, AT3G50120, AT2G19290, YUC8, ATG18G, AT1G66920, Cand1, AT2G32040, AT1G33010, WDR5a, AT1G72760,
AT2G43261, ACS5, AT1G54720, TPS10, TPS04, AT2G46890, SCL21, NHX5, AT2G41890, PTF1, GAE5, AT5G41992, AT3G14380, LCBK1, AT5G45960, AT2G40802, AT2G28280, AT5G20030, AT5G37476, RLP51, AT4G08695, JAL33, IQD26, LOS2, ARL2,
AT5G50010, AT2G42470, BGLU11, CYP710A2, AT5G18362, ACD1-LIKE, emb2746, AT2G28105, AT5G46000, CYP71B29, NET2C, Tudor1, AOP3, AT2G44383, AT1G72420, AT5G20860, AT4G19440, AT4G35690, TED3, NF-YC4, SR45a, AT3G62160, AT1G70150, AT5G15820, AT1G04470,
ADT6, AT1G33100, AT4G21770, AT5G50370, INT4, OASB, AT2G02830, FUT6, PAP5, WAVH1, AT4G18970, AT5G14011, RLP20, AT3G18840, AT3G18460, AT1G55035, AT4G03670, GLR3.6, AT1G76940, AT1G09195, AT5G02890, AT4G39830, MBD9, AT5G10190, AT2G24170,
EDA41, RABH1c, CYP51G1, AT1G48840, AT1G15165, AT5G07800, AT1G33970, PP2-A4, AT3G33131, CID7, AT3G31630, NAC052, AT5G42940, TPPH, AT3G26935, AT4G25940, AT2G04540, AT1G80610, GID1B, AT2G15980, RTNLB3, AT1G63535, NIG1, AT4G19780, AT1G74800,
AT3G01450, AT3G52700, ROP2, SPS1, AT5G17210, KAS III, AT5G46650, AT2G35615, AT1G78922, TAP46, NRT2.7, AT5G61510, AT4G34810, AGL39, AT1G72110, AT1G12930, AT3G49950, MYB31, AT1G73066, UK/UPRT1, emb1381, CAO, AT3G05220, CAK4, AT2G32550,
AT3G42203, AT4G31270, AT3G51670, AT3G19540, CAD9, YUC9, GSTF10, PIP5K2, AT2G47480, AT3G05165, AT3G22160, AT5G05570, ALPHA DOX2, AT1G03830, ABCC13, AL6, AT4G00695, AT5G35100, AT2G21385, EMB1075, AT5G37170, DRH1, CTEXP, AT5G10410, TBL30,
AT-P4H-1, RAN3, AT5G19300, AT5G38380, CCH, AT2G30560, AT4G12640, RXW8, AT1G70180, ABCA12, AT1G68570, AT5G11770, MVD1, AT2G44340, AT1G25510, AT4G00250, AT1G56540, AT1G77030, AT3G16880, AT1G50050, AT4G38980, MRD1, PAP2, RPS11-BETA, AT5G40250,
ddf2, KOR2, AT5G51540, AT5G16610, XYL4, AT2G43160, GSTU18, IAA16, AT4G08345, SSL2, CCR2, AT2G23400, TBL38, AT3G46220, TPI, EMB2766, AT3G05155, AT3G04410, AT2G22088, AT3G18500, TET14, AT1G35400, AT2G13950, AT5G55440, CRLK1,
AT5G07020, AT3G56680, AT4G22290, AT1G06240, AT3G56410, ACHT4, AT5G28210, AT5G40670, AT3G42653, FBS4, AT1G66190, BZIP17, AT3G28280, PMR5, AT1G51645, AT2G17477, MLO11, AT2G29220, WRI1, AT4G37420, GER1, AT5G35575, AT3G50337, SRFR1, AT5G59110,
IRX14, UBP12, RABA4E, AT3G27100, ICL, AT4G07580, AT5G42830, AT1G68552, AT1G53360, AT4G37850, AT5G13760, NAK, AT3G05990, LBO1, XTH17, AT2G28920, AT1G17620, AT3G17380, XTH8, RALFL15, AT1G78990, AT2G25310, AT5G27967, TOPP4, RSH1,
TASIR-ARF, SGR4, AT3G27480, AT5G67200, CPK32, RIP4, AT5G43190, AT1G23390, AT4G38890, GLIP5, SETH3, SAG20, PRR5, AT5G37650, FUS9, SCRL7, AT5G59305, SUB1, SWEET2, AT1G31920, CPN60A, LON1, AT1G14688, MED10A, RALFL31,
AT1G64235, UGT89B1, AT1G53980, PHT1;4, AT2G20590, AT1G14686, AT1G49030, TRX3, EMB3126, AT5G14980, ATSPS4F, AT3G42052, AT5G40040, AT5G10210, AT5G57391, AT4G22545, SULTR3;2, PNG1, LpxD2, AT1G52390, AT4G22754, FdC2, AT3G43352, AT3G24200, AT4G24920,
AT3G51710, AT1G56270, AGP22, AT4G32530, AT5G01960, TET6, NARA5, AT2G12770, EMB2271, AOP2, sks14, AT2G21110, CYP709B1, AT5G26600, AT5G49130, NPQ1, AT5G17090, SERAT2;1, HVA22D, AT3G20360, AT3G26922, ML5, GAMT1, MTO2, PRMT3,
AT2G41150, AT4G10800, AT4G28000, HERK1, AT1G26921, MIR167d, SRF8, ACO1, ZF1, AT2G22030, MPK6, AT4G31040, AT2G32310, AT2G41160, AT1G32020, AT1G54200, AT5G22090, AT1G78800, AT5G22560, SOM, SCN1, HSI2, AT2G31940, EMS1, FAR6,
AT5G14520, AT4G13270, AT1G54400, AT4G25690, ABCA5, AT1G28080, AT1G64625, PAL4, AT3G12950, AT4G03827, AT3G53940, AT1G47360, AT2G04790, ASP4, AT5G03640, AT4G35030, WSD1, HB18, SWN, AT1G26200, AT2G43880, APT1, UBP23, AT4G30975, AT1G30290,
UGLYAH, AT1G76880, CPK34, AT1G72510, AT4G10655, AT4G23740, AT4G40030, KUP11, AT5G43415, AT2G21100, AT5G20090, AT1G36910, BAG1, TOR1, AT5G01800, AT3G19070, KNAT3, AT5G45670, TAC1, AT4G38225, AT3G29170, PAP23, AT3G49925, AT2G06910, AT4G34180,
XTH20, AT3G03940, BGLU41, AT1G61590, AT2G01780, AT3G61700, AT2G39490, FMO1, IREG2, AT5G37130, AT2G32870, SAUR19, AT5G37040, AT2G11820, LSU2, AT2G06750, HAK5, AT3G17070, AT1G03620, AT1G22910, GXM2, AT5G64190, AT2G05510, AT1G64500, AT5G07640,
AT4G23840, SMC3, TIP2, PAF1, DUF7, AT1G09176, emb1688, AT1G45140, AT5G31821, AT4G10280, RR22, AT4G06612, AT2G31090, AT3G21390, RPN13, AT1G63080, LECRKA4.3, AT3G06530, AT4G13245, AT2G47380, AT1G51980, AT5G64130, PBS1, AT5G20780, MYB58,
AT5G35760, AT4G38540, AT1G51520, HAC12, AT5G01030, NHL25, SCPL13, AT5G47020, FRA8, AT1G31760, NUA, AT1G69790, AT1G55360, BGAL16, MYB68, AT3G12540, AT3G04930, AT5G43620, AT3G20030, AT5G66120, AT5G19315, CCR3, AT3G28570, AT2G40008, AT2G26720,
AT4G36210, AT2G34185, AT3G50730, MOP10, RLP7, ROPGEF1, AT2G34740, AGO10, AT2G20921, DDI1, AT5G09270, UBP22, NAC073, AT3G54802, AT3G28370, AT2G32350, AT2G17490, SAC9, AT2G34760, AT5G49540, AT1G67430, AT5G52650, AT4G30620, BGLU28, BMY2,
AT2G10256, AT4G00750, EMB2786, AT1G26950, AT5G10530, FRS7, AT3G50780, AT5G38040, AT4G13265, AT3G57820, AT2G12470, AT1G10100, AT4G24780, VAR1, AT4G11355, AT5G45950, FLA17, AT5G28524, PRR3, AT1G27570, AT5G53050, AT4G04145, AT1G10120, AT2G42770, AT3G53840,
HEN2, AT3G01345, AT1G61350, AT3G09470, LRS1, AT5G54148, AT2G16510, AT1G13780, AT1G07580, CRF11, AT1G64540, KEA2, AT1G42460, BRC1, AT2G17500, AT5G45210, BCS1, PSBW, AT4G22310, EXT3, AT3G06980, AT1G23000, PKT4, AT1G59790, IRX3,
ERDL6, AT1G72460, AT4G12545, KCS2, AT5G15120, UBC17, RAB1A, AT3G06778, RPS5A, TAF11b, AT1G47730, AT4G14743, EMB269, PMEPCRF, AT3G55870, AT5G18730, ATRBP45C, PP2A-1, ADCL, AT5G44540, AT5G12910, AT1G58248, AT3G45770, PFN2, AT2G16750,
Tic62, LCR80, AT5G28550, AT1G65907, AT4G11030, AT5G03880, AT5G58375, AT5G56700, SAP7, AT5G58620, DRG1, AT5G44440, AT4G16162, AT1G49800, AT5G60990, ATCHX5, WNK8, AT2G03240, PEPKR2, ALDH12A1, AT2G18196, AT3G22210, AT1G09060, AT3G30737, SP1L5,
MCM3, PBS2, AT4G18660, ACR10, AT4G16430, AT5G52530, NAC028, AT4G31530, GLTP3, AT1G29840, AT2G10970, AT1G66430, MYB30, AT4G14160, AT5G13980, AT1G27330, SIC, AT4G01335, AtIPCS1, AT5G13070, AT2G18210, AT5G11570, BGAL12, AT3G54750, AT1G63110,
AT2G33850, AT2G20970, AT3G25130, ALATS, APY2, AT1G70820, AT5G61970, AT1G26500, IMPA-4, AT3G49560, AT2G46308, AT3G06410, PRK, AT1G43765, At1g78690p, EDR2, AT1G15590, AT3G13070, HCA2, AAP5, AT4G26380, AT5G29720, NAC074, AT4G18220, AT5G07322,
AT2G32710, AT5G20100, AT3G51135, AT1G16100, AT4G21630, JAR1, SRF2, PDCB4, AT1G62350, AT4G30993, AT2G30600, PSB27, CP29, MEF20, AT4G39235, AT2G24250, AT1G19930, AT5G40275, AT5G18950, AT5G22860, AT4G36648, AT1G30190, PBC2, TOP1ALPHA, AT2G07744,
AT1G29660, EXPA16, AT3G14200, AT3G48900, AT1G07702, AT2G39360, AT3G12100, NTRA, ALDH6B2, AT3G15720, AT4G09100, CHX23, AT1G54380, AT3G47000, AT3G42550, CYCB3;1, AT3G07273, MES14, AT2G02620, GSTU20, AT3G53490, AT2G03310, AT1G79710, GLYI4, AT4G39280,
AT4G09012, AT1G16670, AT3G17340, AT5G60390, ELF9, AT1G69420, AT5G21030, LPAT2, SNF7.2, AT2G42320, AT3G24005, AT4G25980, AT2G43560, OSM34, AT5G33280, AT1G21050, AT1G76065, AT1G70160, AT3G48344, AT5G01849, AT1G78850, AT3G21945, AT1G10747, MYB120, AT3G53550,
IMPA-7, AT1G02460, CB5-A, AT2G05120, AT5G39560, AT3G28855, MIR833a, UBC23, AT5G55400, AGP11, AT5G16230, AT5G57960, AT1G52790, AT1G50270, MIR168b, PSAT, AT3G16350, NSP2, AT3G22070, AT5G27140, AT4G14301, IDL5, ZIFL2, MTPB1, AT1G14549,
BTI2, AT1G77620, AT3G09915, AT3G30716, PCME, AT1G51610, AT1G22980, AT3G43200, SNZ, AT1G36185, AT3G04980, AT1G55050, AT2G12000, IDH2, AT5G08390, AT4G16855, MEF21, SUP, AT4G22770, AT4G39420, AT5G57100, CRK10, AT4G35210, AT3G61810, AT5G42232,
AT4G08967, AT4G33840, MIR838, DIN9, NRPB12, AT1G59780, RAD23D, AT1G74448, AT1G16170, OFP18, AT2G42900, AT4G09860, DBP1, AT2G16230, AT2G16005, AT5G45520, CLE26, NPSN13, AT4G22360, IIL1, AT3G24518, AT1G56320, DOG1, SnRK1.3, PMDH1,
AT5G24750, AT3G24360, AT3G61947, GCL1, AT1G31390, AT2G44070, AT1G49840, AT1G10750, AT3G60680, RGA1, HEC2, PUB19, AT2G34110, PERK10, AT5G08090, AT1G78250, AT1G77746, AT1G29700, AT5G02450, AT3G07700, AT1G13920, AT3G22723, MGT10, PSAN, SRP2,
AZG1, ACR4, RBL10, AT1G30720, AT2G27700, U2.4, AT2G14930, AT5G37485, AT1G33360, SYNC1, AT2G18735, CPK7, AT3G21985, AT1G32172, AT1G65130, AT1G07300, ORC5, MEI1, AT2G33630, AT5G18460, AT3G02360, ROPGEF6, AT4G25930, MAF4, AT2G31141,
AT1G50910, AT5G64970, AT5G27850, AT2G26440, EID1, AT4G24805, AT4G30400, AT3G51750, AT2G28970, AT1G48570, AT2G33175, AT5G28773, AT2G38800, AT4G08800, AT5G61620, NRT1.7, AT4G31398, RPS4, AT3G49910, AT5G52850, AT1G59710, NAC019, AT1G25370, AT4G25320, AT2G27240,
AT3G62860, MLO10, AT5G50900, LOG1, PLDDELTA, AT5G24690, SCL30A, AT3G27120, ACS, AT5G26730, Rap2.6L, CHR23, HK5, AT4G12432, AT1G54385, AT1G64355, AT3G16800, DL1, AT5G27882, AT3G21360, AT1G18700, UAH, AT5G05365, AT2G01680, CRK2,
KAK, ATSAC1, AT5G33370, AT5G43640, AT5G12120, AT5G67350, AT4G02005, WRKY48, AT4G29090, AT1G61667, SOUL-1, AT2G21860, SHV2, BGLU17, AT5G24580, DFL1, AT1G05135, AT3G48195, BARS1, KT5, HAC1, AT1G61840, EMB1080, AT1G61688, AT5G25820,
PDCB3, AT5G49950, AT1G48820, AT3G06280, AT5G17830, AT4G17080, AT2G05390, NIA2, URE, HCF136, AT2G03667, AT1G78480, AT3G17680, ECT2, AT2G44660, AT5G09830, AT3G27110, AT1G34060, AUX1, HLS1, AT1G71700, AT1G12450, PR4, GLU2, AT3G47850,
GILP, MIR852, AT2G13300, AT5G40800, SPP1, AT1G53810, SMAP2, AT3G59270, AT3G04820, AT1G48010, AT2G44930, AT3G29252, AT1G79010, MKK2, AT4G36988, AT1G47540, AT1G31440, AT2G21640, CLE9, AT1G04210, AT5G08250, EX2, AT2G40430, GSA2, AT3G22121,
AT2G30710, J8, AT1G22410, AT4G31615, PRXQ, GTG2, AO4, AT1G09421, AT5G53144, MEE3, AT2G20400, AT5G51470, AT3G62710, AT4G10500, MBP2, AT1G08610, LBD38, VSR6, AT4G14480, AT4G16165, AT4G17020, CYCP3;2, AT1G60420, AT5G34581, emb1441,
AT3G45180, MIPS3, AT1G36730, AT5G67020, TCP20, KEA1, AT4G27720, NdhU, AT1G69990, AT5G60670, LOX1, AT4G01570, AT3G43828, GH9B13, AT2G46230, AT4G20230, AT2G38304, AT1G04200, AT1G33265, AT5G25955, RVE1, WAK4, XPL1, AT5G36920, NAT7,
AMT1;5, ARGAH1, PTR6, AT3G58730, AT4G08145, EOL2, PIRL5, AT5G49060, AT5G03110, AT2G42955, AT1G05270, CYP705A2, AT1G35820, FP3, AT5G38070, AT1G47410, AT5G51590, SYP81, AT2G24592, AT1G44840, AT1G69170, AT3G26930, AT5G35160, AT4G39530, BSK9,
AT2G46560, AT5G18980, AT3G19390, AT3G49820, AT4G21240, AT2G03740, AT4G26410, NRPA1, KCS12, OPT5, VAMP721, UNE17, DCF, AT5G09910, AT4G32120, AT4G32920, AT3G11230, AT1G73980, LRL1, EMB3114, SPCH, AT4G35220, XIB, AT5G50150, AT4G07454,
CAX9, MEE44, CHX12, AT2G27260, AT4G39880, AT5G23575, AT2G04900, PANC, AT3G05770, CYP86A2, AT2G43770, AT5G16090, AT2G31040, HDG7, AT3G48240, AT5G05250, AT2G36290, CFM2, AT2G24960, PGR3, AT1G80690, AT1G04840, EXO70H3, AT1G35365, SEOR1,
AT4G36680, CRK28, AT1G09730, AT4G02950, AT1G26515, AT2G25687, ENODL22, AT4G18596, AT5G07580, ANNAT7, AT4G30470, AT5G05280, HLL, AT4G08220, AT5G42200, CUL4, AGL16, UGT72B3, MEE48, AT2G38580, SULTR3;5, AT5G42860, AT3G60310, AT1G63230, MEF7,
AT5G55210, AT2G22942, HDG11, AT2G32760, AT1G11440, AT3G07150, PGDH, LSU4, AT5G06570, CYP98A9, AT4G02733, MAPKKK5, AT1G26218, OCT6, AT3G44264, AT1G18830, NAS4, AT2G02170, FOLK, MIR447c, TRA2, AT4G04150, AT3G07080, GNC, ESL1,
AT1G80780, AT5G38260, AT3G45940, AT1G22170, AT1G26090, AT4G26950, AT1G23830, AT2G05040, AT5G19190, AT2G37555, NF-YA3, AT2G03500, AT5G57640, PSK6, D6PKL2, AT4G23432, AT2G28426, AT5G50740, PIP1A, EFR, AT4G24975, AT2G40250, AT1G07175, AT3G15700, AT5G23955,
MIR856, TPS13, SCL33, AT2G19146, AT3G45380, AT1G50590, AT2G20330, AT3G14840, PGIP2, GAD5, AT4G29890, AT4G09620, SNOR105, AT5G04270, AT3G05600, emb2410, PYL6, PGK1, FRUCT5, AT5G28469, EMB1674, AT1G63300, WRKY24, AT5G39785, VEP1,
AT5G39995, ADT2, AT2G42560, AGL41, AT3G43830, AT5G40150, AT5G23100, MYB99, XTH12, AT5G28060, AT2G37840, AT4G00955, ZW18, SHA, AT2G07740, AT1G25500, CYP71A14, AT3G15518, AT2G28050, AT5MAT, AT1G70782, WDL1, AT1G69080, AT2G42760, AT5G24990,
AT3G43526, AT5G45640, OPT7, BAS1, AT2G15910, WRI4, AT1G77855, AT5G62460, AT1G01570, AT5G20660, AT5G57200, AT1G01440, AT3G21215, AT1G35146, NADP-ME1, PTAC3, CXE17, RING1B, AT5G05130, AT3G07460, NRT1.5, AT1G70430, ABCG22, AT1G63070, AT2G30480,
NPGR1, CYP96A12, AT5G04250, AT5G24760, REN1, AT5G06980, AT5G42955, AT5G53770, AT5G50270, AT5G23760, AT5G26840, AT4G08071, VPS35B, WNK10, AT5G47550, RECA3, LCR36, AT4G33960, AT3G19650, ATI2, AT5G28053, AT2G14840, TOC75-IV, AT1G36770, HSL2,
FDM5, ABCG23, CLE45, AT1G21580, ABCB7, TPS2, AT5G52550, AT5G27370, AT3G43630, FACE2, AT3G60180, AT2G06980, ALPHA-VPE, AT4G22066, THO5, LACS8, HSFA6B, MGT9, AT3G62900, NAC005, AT3G53890, AGL21, AT4G05584, AT1G61575, WRKY68,
WRKY60, AT5G09300, AT3G21490, AT3G29773, AT1G33840, AT5G42010, AT5G25580, AT3G20155, DIP2, AT3G26380, PCAP1, ARLA1B, AT5G48350, AT1G28650, CCC1, AT4G20150, AT5G22140, TRM9, AT2G41830, TPS7, pde191, AT1G62835, AT1G27890, RPB5C, AT2G13660,
AT1G77405, BZIP25, AT1G77525, AT3G19360, AT1G32670, AT3G43110, AT3G22560, AT5G26622, AT5G13900, AT4G36860, AT3G51360, AT5G42700, AT3G62120, AT5G57840, AT3G33103, AT3G48540, ENODL17, AT5G28820, AT5G38050, RPA, AT3G13225, AT4G13100, LINC1, AT1G31040, AT2G36854,
AT3G30212, AGL103, XPB1, AT1G07800, AT1G15330, ABCG4, AT2G18490, AT5G43690, AT3G62970, DUF6, AT5G18940, IAA29, AT1G43610, AT4G13918, AT1G35700, GCT, AT2G16960, AT3G42950, AT1G30935, AT1G49650, AT5G04500, AT1G71015, AT3G25840, AT4G15930, MRU1,
AT5G18160, AT4G18630, AR401, RLK1, POLH, GolS7, bZIP44, MAKR6, AT4G32870, AT3G53402, BGLU45, GGH2, AT3G61550, AT5G03970, AT4G23730, AT3G51560, ACD11, RD2, UMAMIT7, AT1G62320, AT1G12830, KPHMT1, AT3G56340, AT1G04810, AT5G24740,
FIP2, AT3G13660, AT3G10250, SUC1, AT3G49740, WRKY62, TTL1, AGL52, TMAC2, SNRK2.9, AT1G77010, AT5G37790, XIK, AT5G50970, AT1G35880, MED8, EDA6, AT1G76200, AT5G07410, TY1, STH, AT2G03920, AT3G17290, DELTA-OAT, KAI2,
WRKY45, AT1G49370, CRF3, AT1G54355, AT2G15690, PME44, AT5G42785, AT4G10990, AT4G19645, AT1G07870, MYB78, PDR2, MAMI, La1, AT5G52415, AT3G28750, NAC006, AT1G31850, AT4G32030, AT1G11850, UVH6, IMPA-2, AT4G15620, DRM2, AT3G61670,
scpl35, GSTL3, AT4G31200, AT2G15880, AT3G26445, SSL3, RCN1, AT1G12170, EXPA2, AT1G32740, CYP716A2, PSP, NCED3, AT5G14240, PFS2, AT3G25225, AT2G20460, AT1G22067, AT3G08020, AT5G14970, scpl29, AT2G18630, CSY2, AT4G29630, AT2G18480,
AT3G63510, DNMT2, GolS3, AT1G29179, MYB51, AT3G29034, RABG3B, AT3G47200, AT5G60240, AT3G18410, TSF, CIPK8, AT2G28570, AT1G10095, AT2G26500, AT4G26170, BGLU24, AT1G03710, AT3G52550, SRO5, MEF9, AT1G14430, AT1G66660, UMAMIT36, AT1G56345,
GYRB1, AT2G21420, AT3G29774, AT2G06020, AT5G01280, AT3G58770, AT5G01595, SRS3, TBL43, AT3G45851, AT3G13224, AT5G52330, AT3G45750, AT3G58560, AT5G41450, AT1G07920, AT3G27550, AT3G44450, AT1G19840, AT1G22460, AHA10, IDH-III, ARGOS, AGP5, LCB1,
SIP1
